# Classical protein kinase c subfamily (CPKC)

Organism: Drosophila melanogaster
Source: FlyBase gene groups

Members (2):
- inaC (inactivation no afterpotential C)
- Pkc53E (Protein C kinase 53E)

Identifier: FBgg0001991
Parent terms: subgroup of Protein kinase c family (PKC)
